Disease: myopathy, lactic acidosis, and sideroblastic anemia 1
Species: Danio rerio
Database: Alliance of Genome Resources disease annotations
Description: A myopathy, lactic acidosis, and sideroblastic anemia that has material basis in homozygous or compound heterozygous mutation in PUS1 on 12q24.
Identifier: DOID:0111185
Synonyms: MLASA1; PUS1-RELATED CONDITION
Parent terms: is a myopathy, lactic acidosis, and sideroblastic anemia
Evidence codes: IEA electronic annotation

Associated genes (1):
- pus1 (pseudouridine synthase 1): implicated via orthology, IEA based on PUS1 (Hsa), Pus1 (Mmu)
